Compound: PD228152
Species: Homo sapiens
Database: Probes & Drugs

Targets (6):
- THRB (thyroid hormone receptor beta): biochemical pActivity 6.75
- TP53 (tumor protein p53): biochemical pActivity 5.35
- FTL (ferritin light chain): biochemical pActivity 4.35
- MEN1 (menin 1): biochemical pActivity 4.6
- MAPT (microtubule associated protein tau): biochemical pActivity 4.85
- KMT2A (lysine methyltransferase 2A): biochemical pActivity 4.6
